Organism: Candida tropicalis MYA-3404
Source: Gene Ontology annotations
Aspect: biological process
Evidence codes: IEA electronic annotation

Genes annotated directly (1):
- CTRG_02053 (uncharacterized protein): acts upstream of or within, IEA

Further genes annotated to more specific terms (13):
- FBA1 (fructose-bisphosphate aldolase)
- GPM1 (phosphoglycerate mutase)
- PDA1 (pyruvate dehydrogenase (acetyl-transferring) subunit E1 alpha)
- PFK2 (6-phosphofructokinase subunit beta)
- GLK1 (glucokinase)
- PDE1 (3',5'-cyclic-nucleotide phosphodiesterase PDE1)
- GPM2 (Gpm2p)
- PFK1 (6-phosphofructokinase subunit alpha)
- CTRG_04184 (enolase 1)
- ENO1 (phosphopyruvate hydratase)
- PGI1 (glucose-6-phosphate isomerase)
- PGK1 (phosphoglycerate kinase)
- CDC19 (pyruvate kinase)

GO term: nucleotide catabolic process
The chemical reactions and pathways resulting in the breakdown of nucleotides, any nucleoside that is esterified with (ortho)phosphate or an oligophosphate at any hydroxyl group on the glycose moiety; may be mono-, di- or triphosphate; this definition includes cyclic-nucleotides (nucleoside cyclic phosphates).
Identifier: GO:0009166
Synonyms: nucleotide breakdown; nucleotide catabolism; nucleotide degradation
Parent terms: is a nucleotide metabolic process; is a nucleoside phosphate catabolic process
Child terms with annotated genes: purine nucleotide catabolic process (13); cyclic nucleotide catabolic process (1); ribonucleotide catabolic process (13); pyridine nucleotide catabolic process (12)
